preprophase band
Arabidopsis thaliana, Gene Ontology annotations

A dense band of microtubules, 1-3 pm wide, that appears just beneath the cell membrane before the start of cell division in the cells of higher plants. It precedes the onset of prophase and then disappears as mitosis begins, yet it somehow determines the plane of orientation of the new cell plate forming in late telophase and marks the zone of the parental cell wall where fusion with the growing cell plate ultimately occurs.

Identifier: GO:0009574
Parent terms: is a cellular anatomical structure; part of cytoplasm; part of microtubule cytoskeleton
Aspect: cellular component
Evidence codes: IBA biological aspect of ancestor; IDA direct assay; IEA electronic annotation; TAS traceable author statement

Genes annotated directly (30):
- AFH14 (Formin Homology 14): is active in, IBA | located in, IDA PMID:20709814
- AIR9 (Outer arm dynein light chain 1 protein): located in, IDA PMID:17027491; IDA PMID:25908862
- ARK3 (armadillo repeat kinesin 3): located in, IDA PMID:21387573
- AT5G12150 (Rho GTPase activation protein (RhoGAP) with PH domain-containing protein): colocalizes with, IDA PMID:27501519; IBA
- AT5G18700 (kinase family with ARM repeat domain-containing protein): located in, IDA PMID:19268593
- AT5G19390 (Rho GTPase activation protein (RhoGAP) with PH domain-containing protein): colocalizes with, IDA PMID:27501519; IBA
- ATMAP65-6 (Microtubule associated protein (MAP65/ASE1) family protein): located in, IDA PMID:19060108; IEA
- ATN (cyclin family): is active in, IBA | located in, IDA PMID:17964159
- CDC2 (cell division control 2): located in, TAS PMID:9428718
- EB1a (microtubule end binding protein EB1A): located in, IDA PMID:18281505
- GIP1: located in, IDA PMID:22427335
- IQD5 (IQ-domain 5): is active in, IBA | located in, IDA PMID:29976837
- IQD6 (IQ-domain 6): is active in, IBA | located in, IDA PMID:34031540
- IQD7 (IQ-domain 7): is active in, IBA | located in, IDA PMID:34031540
- iqd8 (IQ-domain 8): is active in, IBA | located in, IDA PMID:34031540
- MAP65-1 (microtubule-associated proteins 65-1): located in, IDA PMID:19060108; IDA PMID:22443289; IEA
- MAP65-2 (microtubule-associated protein 65-2): located in, IDA PMID:19060108; IDA PMID:22443289; IEA
- MAP65-4 (microtubule-associated protein 65-4): located in, IDA PMID:19060108; IEA
- MAP65-5 (microtubule-associated protein 65-5): located in, IDA PMID:19060108; IEA
- MAP65-7 (microtubule-associated protein 65-7): located in, IEA
- MAP65-8 (microtubule-associated protein 65-8): located in, IEA
- MAP65-9 (microtubule-associated protein 65-9): located in, IEA
- MOR1 (ARM repeat superfamily protein): located in, IDA PMID:12198497
- MPK6 (MAP kinase 6): located in, IDA PMID:19832943
- PLE (Microtubule associated protein (MAP65/ASE1) family protein): located in, IDA PMID:19060108; IEA
- REN1 (Rho GTPase activation protein (RhoGAP) with PH domain-containing protein): colocalizes with, IBA
- SPR1 (spiral1): located in, IDA PMID:15155883
- TON1A (tonneau family protein): located in, IDA PMID:18757558
- TRM6 (serine-rich adhesin for platelets-like protein): located in, IDA PMID:28408602
- TRM7 (GPI-anchored adhesin-like protein): located in, IDA PMID:28408602
